# abnormal retinal rod cell morphology

Organism: Xenopus laevis
Source: Xenbase phenotype annotations

Any unspecified morphological anomaly of the retinal rod cell, such as, for example, abnormal shape or colour.

Genes whose perturbation gives this phenotype (3):
- rho.2.L (rhodopsin, gene 2 L homeolog): CRISPR PMID:28761125
- rho.L (rhodopsin L homeolog): CRISPR PMID:28761125
- rho.S (rhodopsin S homeolog): CRISPR PMID:28761125

Identifier: XPO:0102851
Synonyms: abnormal morphology of retinal rod cell
